Organism: Homo sapiens
Source: miEAA, miRPathDB GO Biological process mature

microRNAs (8):
- hsa-miR-22-3p
- hsa-miR-206
- hsa-miR-6872-5p
- hsa-miR-342-5p
- hsa-miR-6814-3p
- hsa-miR-34a-3p
- hsa-miR-126-3p
- hsa-miR-3678-5p

microRNA set: cellular ketone metabolic process
